# TG(14:1(9Z)/20:3n6/o-18:0)

Organism: Homo sapiens
Source: Harmonizome dataset HMDB Metabolites of Enzymes
Set type: metabolite
Association: protein-metabolite associations by manual literature curation
Measurement: association by literature curation

Genes (34):
- LIPF (lipase F, gastric type)
- DGAT1 (diacylglycerol O-acyltransferase 1)
- LIPA (lipase A, lysosomal acid type)
- PNLIPRP2 (pancreatic lipase related protein 2 (gene/pseudogene))
- LIPE (lipase E, hormone sensitive type)
- CETP (cholesteryl ester transfer protein)
- MOGAT3 (monoacylglycerol O-acyltransferase 3)
- CES1 (carboxylesterase 1)
- CPT1A (carnitine palmitoyltransferase 1A)
- PNPLA3 (patatin like domain 3, 1-acylglycerol-3-phosphate O-acyltransferase)
- CEL (carboxyl ester lipase)
- APOE (apolipoprotein E)
- MOGAT2 (monoacylglycerol O-acyltransferase 2)
- PLB1 (phospholipase B1)
- MGLL (monoglyceride lipase)
- APOB (apolipoprotein B)
- DGAT2 (diacylglycerol O-acyltransferase 2)
- SLC27A1 (solute carrier family 27 member 1)
- LIPC (lipase C, hepatic type)
- LIPG (lipase G, endothelial type)
- PNLIP (pancreatic lipase)
- APOA1 (apolipoprotein A1)
- CD36 (CD36 molecule (CD36 blood group))
- APOC3 (apolipoprotein C3)
- MTTP (microsomal triglyceride transfer protein)
- MOGAT1 (monoacylglycerol O-acyltransferase 1)
- APOA5 (apolipoprotein A5)
- P4HB (prolyl 4-hydroxylase subunit beta)
- PNLIPRP1 (pancreatic lipase related protein 1)
- CPT2 (carnitine palmitoyltransferase 2)
- APOA4 (apolipoprotein A4)
- LPL (lipoprotein lipase)
- PNPLA4 (patatin like domain 4, phospholipase and triacylglycerol lipase)
- CPT1B (carnitine palmitoyltransferase 1B)

Link: http://www.hmdb.ca/metabolites/HMDB48160
